Organism: Mus musculus
Source: miEAA, miRTarBase mature

microRNAs (5):
mmu-miR-324-3p mmu-miR-340-5p mmu-miR-425-5p mmu-miR-758-3p mmu-miR-7b-5p

microRNA set: Fam73a
